# refractive error

Organism: Homo sapiens
Source: Rat Genome Database disease ontology annotations
Further genes annotated only to more specific terms: 930
Evidence codes: EXP inferred from experiment

Deviations from the average or standard indices of refraction of the eye through its dioptric or refractive apparatus.

Genes annotated directly (3):
- RASGRF1 (Ras protein specific guanine nucleotide releasing factor 1): EXP from CTD PMID:20835236
- ACTC1 (actin alpha cardiac muscle 1): EXP from CTD PMID:20835239
- GJD2 (gap junction protein delta 2): EXP from CTD PMID:20835239

Identifier: DOID:9835
Synonyms: ametropia; ametropias; refractive disorder; refractive disorders; refractive errors
Parent terms: is a eye disease
Child terms with annotated genes: astigmatism (113); myopia (564); anisometropia (9); hyperopia (576)
